negative regulation of epidermal cell differentiation
Xenopus tropicalis, Gene Ontology annotations

Any process that stops, prevents, or reduces the frequency, rate or extent of epidermal cell differentiation.

Identifier: GO:0045605
Synonyms: down regulation of epidermal cell differentiation; down-regulation of epidermal cell differentiation; downregulation of epidermal cell differentiation
Parent terms: is a negative regulation of epithelial cell differentiation; is a regulation of epidermal cell differentiation; is a negative regulation of epidermis development
Regulates: negatively regulates epidermal cell differentiation
Child terms with annotated genes: negative regulation of keratinocyte differentiation (1)
Aspect: biological process
Evidence codes: ISS sequence or structural similarity

Genes annotated directly (1):
- pou5f3.2 (POU class 5 homeobox 3, gene 2): acts upstream of or within, ISS

Further genes annotated to more specific terms (1):
- extl3 (exostosin like glycosyltransferase 3)
